Organism: Mus musculus
Source: Gene Ontology annotations
Aspect: biological process
Evidence codes: IBA biological aspect of ancestor; IDA direct assay; IEA electronic annotation; IGI genetic interaction; IMP mutant phenotype; ISO sequence orthology; ISS sequence or structural similarity

Genes annotated directly (19):
- Brca1 (breast cancer 1, early onset): acts upstream of positive effect, IDA PMID:20820192; ISO
- Ctcf (CCCTC-binding factor): acts upstream of or within, IMP PMID:14716017
- Dnmt1 (DNA methyltransferase 1): involved in, IMP PMID:17576694; IBA; ISO; IEA
- Dnmt3a (DNA methyltransferase 3A): acts upstream of or within, IDA PMID:30834655 | involved in, IDA PMID:21047779; ISS; IEA; ISO
- Dnmt3l (DNA methyltransferase 3-like): acts upstream of or within, IDA PMID:30834655
- Ehmt2 (euchromatic histone lysine N-methyltransferase 2): acts upstream of or within, IMP PMID:17212651
- Hells (helicase, lymphoid specific): involved in, IMP PMID:15105378; IBA
- Kcnq1ot1 (KCNQ1 overlapping transcript 1): acts upstream of or within, IDA PMID:15340049; IMP PMID:20573698
- Mecp2 (methyl CpG binding protein 2): involved in, IEA; ISO
- Mphosph8 (M-phase phosphoprotein 8): involved in, ISS; IEA; ISO
- Myc (Myc proto-oncogene, bHLH transcription factor): acts upstream of positive effect, ISO
- Prmt5 (protein arginine N-methyltransferase 5): involved in, ISO
- Rsl1 (regulator of sex limited protein 1): acts upstream of or within, IMP (occurs in liver) PMID:22801370; IMP (occurs in metanephros) PMID:22801370
- Uhrf1 (ubiquitin-like, containing PHD and RING finger domains, 1): involved in, IMP PMID:17673620; IMP PMID:17994007; IBA; IEA; 1 more
- Uhrf2 (ubiquitin-like, containing PHD and RING finger domains 2): involved in, IBA
- Usp7 (ubiquitin specific peptidase 7): involved in, ISO
- Wt1 (WT1 transcription factor): acts upstream of positive effect, ISO
- Zfp445 (zinc finger protein 445): involved in, IGI with Zfp57 PMID:30602440; IBA; IEA; ISO
- Zfp57 (zinc finger protein 57): involved in, IGI with Zfp445 PMID:30602440

GO term: negative regulation of gene expression via chromosomal CpG island methylation
An epigenetic gene regulation mechanism that negatively regulates gene expression by methylation of cytosine residues in chromosomal CpG islands. CpG islands are genomic regions that contain a high frequency of the CG dinucleotide associated with the transcription start site of genes.
Identifier: GO:0044027
Synonyms: DNA hypermethylation of CpG island; epigenetic regulation of gene expression via CpG island hypermethylation; hypermethylation of CpG island; negative regulation of gene expression via chromosomal CpG dinucleotide methylation; negative regulation of gene expression via chromosomal DNA cytosine methylation; negative regulation of gene expression via CpG island hypermethylation
Parent terms: is a negative regulation of gene expression, epigenetic
